Organism: Homo sapiens
Source: Enrichr library Reactome Pathways 2024
Set type: genes taking part in a curated pathway
Resource: https://reactome.org/download-data

Genes (9):
CHRNB4 CHRNA1 CHRNA4 CHRNB2 CHRNA2 CHRNA5 CHRNA3 CHRNA6 CHRNB3

Gene set: Highly Calcium Permeable Nicotinic Acetylcholine Receptors
